Organism: Homo sapiens
Source: ChEA3 tissue library, osteoblast
Content: genes co-expressed with the factor in samples of this tissue

Co-expressed genes (300):
KMT2C, VPS13D, HECTD1, ATG2B, SPG11, ZC3H11A, ECPAS, INO80D, DENND4C, CDK13, SETX, MGA, NCOA2, HERC1, TULP4, UBE4A, UBR5, PIKFYVE, USP34, UBE4B, BLTP1, TNKS, MED13L, WDR7, ASH1L,
KIF27, MYO9A, ACAP2, ERCC6L2, ZYG11B, FBXL4, BIRC6, WDFY3, LMTK2, USP24, NBAS, ZFYVE9, TXLNA, SMAD4, HAPSTR1, ZBED6, CEP350, MSL2, TBC1D5, BRD10, ZBTB41, DMXL1, TRPM7, SLC30A7, MLH3,
KDM5A, ZNF407, USP9X, RNF169, DNAJC13, SLFN5, SNRK, TDRD3, TMX2P1, STXBP5, DYRK1A, VPS13C, IRF2BP2, NOTCH2, ATM, MED13, BRWD1, CPLANE1, HIPK3, SNX13, N4BP2, INSR, CSNK1A1, DSE, ATL3,
ARHGAP12, EBF1, SMG1, PTPN14, SHPRH, KANSL1L, ZBTB20, ANKIB1, ZZEF1, DIDO1, PCDH18, TOGARAM1, BICC1, FRS2, ARID2, PLEKHM3, ATAD2B, SPIN1, KCTD18, PTEN, ZXDA, TBL1XR1, ZNF780B, KIDINS220, INVS,
VPS50, RIMKLBP2, HMBOX1, LRBA, TCP11L2, PTPN13, ZNF805, RC3H1, ZNF808, EPM2AIP1, MKLN1, TTC34, GPC6, ZBTB37, EXOC4, MIB1, ANKRD36, RAPGEF2, RAB11FIP1P1, TRAPPC8, RBMS3, ARHGEF12, RASAL2, UBR2, FBXO21,
DSEL, JMJD1C, ZNF587B, ZXDB, RBM12B, UTRN, DST, RLIM, ZZZ3, SKIC3, MARCKS, EPS15, ZNF782, WASHC4, ZNF417, ZNF623, JAK1, RALGAPA1, DMXL2, AC000367.1, DOCK1, ZNF148, ZFX, ELK4, CDC42BPA,
ALMS1, PPP3CA, ZNF652, JMY, INO80, GGNBP1, NUFIP2, FRRS1, MAF, SOX4, DYNC2H1, TMCC1, MINDY4, CEP85L, BNC2, ZNF484, SLC16A7, ANKRD36C, RP11-484L7.2, AC092881.1, ADGB, AMOTL2, HELZ, KLHL11, VCPIP1,
PHC3, XRN1, HUWE1, SMG1P1, MYCBP2, RB1CC1, PRR14L, MBD5, CARMIL1, DPYSL2, SLC39A9, FOXP1, GAPVD1, RESF1, SBNO1, RAP2A, TNRC6B, KIAA0825, SLC49A4, CDH11, ZNF490, ZSCAN23, VPS13B, RANBP2, PARGP1,
B3GAT1, RP11-317B17.4, ZNF708, SMG1P3, SHOC1, ZNF836, GCSAML, ZNF221, HSPD1P11, TRPS1, SP1, CAMK2D, LRRC37A16P, RP11-274B21.1, PDS5A, ZBTB43, POU2F1, TRIM17, ATMIN, LONP2, PYGO1, KPNA6, TECRL, TTC3, SLC4A7,
USP22, KANSL1, LRIG2, DDHD1, TTN, MON2, ATP9A, RALGAPA2, BRAF, ZRANB1, VWA8, TRIM13, FAM185A, IL6ST, RUFY3, HECA, ARHGEF11, SZT2, ZNF75D, ZNF91, CCDC7, ZNF800, RIPK1, RO60, USF3,
BBS9, ZBTB10, TAOK1, RICTOR, KLHL24, PDP1, KRABD2, POFUT3, SBF2, ZNF292, ZNF624, ZBTB1, EYA1, ZNF638, PGBD2, MYO1E, ARFGEF1, RP11-1264N5.1, CSPG4P11, ZNF658, VNN3P, KIAA0513, CHD9, PAN3, ZSCAN20,
KRIT1, UBR4, CCDC171, HLA-DPB2, PELI2, PSMD10P1, UBN2, ZNF573, RP11-124L9.1, TPP2, RP11-272L13.4, GDAP2, DDX6, MACF1, SP3, ZNF436, KIRREL1, ARHGAP32, PIAS2, PCDHGB9P, ZNF81, PTPRS, AP000769.1, KCNJ13, NUTM2B

Transcription factor: ZNF236 (zinc finger protein 236)
